Structure: organism (part 11 of 16)
Species: Drosophila melanogaster
Database: Alliance of Genome Resources curated wild-type expression
Description: An individual member of the species Drosophila melanogaster.
Identifier: FBbt:00000001
Parent terms: is a multicellular structure
Child terms with annotated genes: tagma (6524); embryo (4362); larva (4989); prepupa (2); pupa (51); adult (6896); organ system (7126); male organism (1748); female organism (1141); midline (4)
Further genes annotated only to more specific terms: 4496

Genes expressed here, continued:
- RpS16: (embryonic stage 11, RNA in situ); (embryonic cycle 4, RNA in situ); 20 more
- Lrpprc2: (embryonic cycle 6, RNA in situ); (embryonic cycle 8, RNA in situ); 7 more
- TTLL4B: (embryonic stage 7, RNA in situ); (embryonic stage 8, RNA in situ)
- Rala: (extended germ band stage, RNA in situ) PMID:10427090; (embryonic stage 5, RNA in situ) PMID:10427090; 17 more
- garz: (embryonic stage 1, RNA in situ); (embryonic stage 15, RNA in situ); 16 more
- AdipoR: (embryonic stage 14, RNA in situ); (embryonic stage 10, RNA in situ); 21 more
- CG17896: (embryonic cycle 4, RNA in situ); (embryonic cycle 5, RNA in situ); 7 more
- Mlc1: (pharate adult stage P9, northern) PMID:6328279; (pharate adult stage P8, northern) PMID:6328279; 3 more
- Odj: (embryonic stage 3, RNA in situ); (embryonic cycle 4, RNA in situ); 16 more
- GluRIID (Glutamate receptor IID): (embryonic stage, western) PMID:15788778
- CG32176 (uncharacterized protein): (embryonic stage 10, RNA in situ); (embryonic stage 1, RNA in situ); 20 more
- pasi1: (embryonic stage 8, RNA in situ); (embryonic cycle 7, RNA in situ); 25 more
- Oda (Ornithine decarboxylase antizyme): (embryonic stage 8, RNA in situ); (early third instar larval stage, RT-PCR) PMID:19073139; 64 more
- Dna2: (embryonic stage 5, RNA in situ); (embryonic cycle 6, RNA in situ); 10 more
- Pvf3: (embryonic stage 3, RNA in situ); (embryonic stage 2, RNA in situ); 7 more
- eIF3i: (embryonic stage 13, RNA in situ); (embryonic stage 10, RNA in situ); 20 more
- Fit1: (embryonic stage 5, RNA in situ); (embryonic stage 13, RNA in situ); 20 more
- Psa: (embryonic stage 4, northern) PMID:11819115; (adult stage, northern) PMID:11819115; 58 more
- Kr-h1: (embryonic stage 15, northern) PMID:3096579; (embryonic stage 14, northern) PMID:10772791; 23 more
- CG7840: (embryonic stage 3, RNA in situ); (embryonic stage 5, RNA in situ); 10 more
- raskol (raskol): (embryonic stage 6, RNA in situ); (embryonic stage 5, RNA in situ); 1 more
- CG12054: (embryonic cycle 4, RNA in situ); (embryonic cycle 3, RNA in situ); 18 more
- Atxn7: (embryonic stage 13, RNA in situ); (embryonic stage 6, RNA in situ); 20 more
- Ctu1: (embryonic cycle 8, RNA in situ); (embryonic stage 2, RNA in situ); 7 more
- Tspo: (embryonic stage 3, RNA in situ); (embryonic cycle 4, RNA in situ); 10 more
- Bgb: (embryonic stage 9, RNA in situ); (embryonic stage 16, RNA in situ); 21 more
- Lip1: (embryonic stage 16, northern) PMID:9566193; (embryonic stage 17, northern) PMID:9566193
- Sec10: (embryonic stage 13, RNA in situ) PMID:12453153; (embryonic stage 16, RNA in situ) PMID:12453153; 9 more
- hrg: (embryonic stage 10, RNA in situ); (embryonic stage 9, RNA in situ); 20 more
- Pka-R1: (embryonic cycle 5, RNA in situ); (embryonic stage 7, RNA in situ); 20 more
- dachs: (embryonic stage 15, RNA in situ); (embryonic stage 11, RNA in situ); 8 more
- Taf10b: (embryonic stage 7, RNA in situ) PMID:10669741; (embryonic cycle 3, RNA in situ) PMID:10669741; 17 more
- Tpi: (embryonic cycle 6, RNA in situ); (embryonic cycle 7, RNA in situ); 7 more
- Raf: (embryonic stage 12, RNA in situ); (embryonic stage 7, RNA in situ); 21 more
- CG3842: (embryonic stage 5, RNA in situ); (embryonic cycle 8, RNA in situ); 10 more
- CG9799: (embryonic cycle 6, RNA in situ); (embryonic stage 1, RNA in situ); 10 more
- CG11334: (embryonic stage 3, RNA in situ); (embryonic cycle 7, RNA in situ); 10 more
- glob3: (third instar larval stage, RT-PCR) PMID:22429626; (pupal stage, RT-PCR) PMID:22429626; 1 more
- CG12259: (embryonic stage 15, RNA in situ); (embryonic stage 13, RNA in situ); 20 more
- CG5199: (embryonic cycle 7, RNA in situ); (embryonic stage 7, RNA in situ); 16 more
- Fdh: (embryonic cycle 6, RNA in situ); (embryonic cycle 8, RNA in situ); 7 more
- CG3902: (embryonic cycle 5, RNA in situ); (embryonic cycle 7, RNA in situ); 10 more
- lncRNA:roX1 (long non-coding RNA on the X 1): (embryonic stage 4, RNA in situ); (adult stage, northern) PMID:15229655; 13 more
- Cdk12: (embryonic stage 9, RNA in situ); (embryonic stage 7, RNA in situ); 20 more
- CG11178: (embryonic cycle 3, RNA in situ); (embryonic stage 3, RNA in situ); 7 more
- pll: (embryonic cycle 6, northern) PMID:8440018; (embryonic stage 2, northern) PMID:8440018; 16 more
- CG31100: (embryonic stage 14, RNA in situ); (embryonic stage 5, RNA in situ); 14 more
- fd96Cb: (embryonic stage 11, RNA in situ); (embryonic stage 16, RNA in situ); 4 more
- knrl: (embryonic cycle 1, northern) PMID:2848202; (embryonic cycle 4, northern) PMID:2848202; 7 more
- HmgZ: (embryonic cycle 8, RNA in situ); (embryonic stage 4, RNA in situ); 20 more
- pes: (embryonic stage 15, RNA in situ); (embryonic stage 12, RNA in situ); 20 more
- CG42514: (embryonic stage 6, RNA in situ); (embryonic cycle 6, RNA in situ); 10 more
- DCAF12: (embryonic stage 1, RNA in situ); (embryonic cycle 6, RNA in situ); 7 more
- AspRS-m: (embryonic stage 13, RNA in situ); (embryonic cycle 8, RNA in situ); 20 more
- Poxm (Pox meso): (embryonic stage 2, RNA in situ); (embryonic stage 4, RNA in situ); 10 more
- RhoGAP18B: (embryonic stage 6, RNA in situ); (embryonic stage 3, RNA in situ); 11 more
- ken: (third instar - uncleared gut stage, northern) PMID:14518006; (pharate adult stage P14, northern) PMID:14518006; 54 more
- tun: (embryonic stage 2, RNA in situ); (embryonic cycle 4, RNA in situ); 10 more
- Synd: (embryonic stage 8, RNA in situ); (embryonic stage 9, RNA in situ); 26 more
- CG3436: (embryonic cycle 5, RNA in situ); (embryonic cycle 4, RNA in situ); 16 more
- Trhn (Tryptophan hydroxylase neuronal): (embryonic cycle 3, immunohistochemistry) PMID:17376153; (embryonic cycle 5, immunohistochemistry) PMID:17376153; 9 more
- Bdp1: (embryonic cycle 4, RNA in situ); (embryonic stage 5, RNA in situ); 20 more
- Hsp110 (Heat shock protein 110): (embryonic stage 2, RNA in situ); (embryonic stage 1, RNA in situ); 7 more
- Miro (Mitochondrial Rho): (embryonic cycle 3, RNA in situ); (embryonic cycle 4, RNA in situ); 20 more
- CG14043: (embryonic stage 10, RNA in situ); (embryonic stage 1, RNA in situ); 20 more
- pxb: (embryonic stage 4, RNA in situ); (embryonic stage 5, RNA in situ); 1 more
- RPA2: (embryonic stage 12, RNA in situ); (embryonic stage 8, RNA in situ); 16 more
- polybromo: (embryonic cycle 4, RNA in situ); (embryonic stage 12, RNA in situ); 20 more
- CG11396: (embryonic cycle 7, RNA in situ); (embryonic cycle 5, RNA in situ); 12 more
- Ctr9 (Ctr9): (embryonic stage 6, RNA in situ); (embryonic stage 5, RNA in situ); 16 more
- Ada3 (transcriptional Adaptor 3): (third instar larval stage, northern) PMID:17967867; (third instar - partially cleared gut stage, northern) PMID:17967867; 63 more
- Prosbeta5 (Proteasome beta5 subunit): (embryonic stage 5, RNA in situ); (embryonic stage 9, RNA in situ); 20 more
- asp (abnormal spindle): (embryonic stage 4, RNA in situ) PMID:17923096; (embryonic cycle 4, RNA in situ); 15 more
- CG9951: (embryonic cycle 3, RNA in situ); (embryonic stage 5, RNA in situ); 20 more
- Ube4B: (embryonic stage 3, RNA in situ); (embryonic cycle 8, RNA in situ); 20 more
- mino: (embryonic cycle 8, RNA in situ); (embryonic stage 3, RNA in situ); 10 more
- SLC5A11: (embryonic stage 1, RNA in situ); (embryonic cycle 4, RNA in situ); 7 more
- CG2747: (embryonic cycle 8, RNA in situ); (embryonic cycle 7, RNA in situ); 20 more
- Clk: (adult stage, RT-PCR) PMID:22217096
- Csp: (adult stage, northern) PMID:26504165; (third instar larval stage, northern) PMID:26504165; 1 more
- lectin-37Da: (pharate adult stage P11, northern) PMID:16475980; (pharate adult stage P13, northern) PMID:16475980; 17 more
- CG1907: (embryonic stage 7, RNA in situ); (embryonic cycle 3, RNA in situ); 20 more
- hebe: (embryonic cycle 6, RNA in situ); (embryonic cycle 5, RNA in situ); 14 more
- Pop1: (embryonic stage 5, RNA in situ); (embryonic stage 2, RNA in situ); 10 more
- Krn: (embryonic stage 1, RNA in situ); (embryonic cycle 3, RNA in situ); 7 more
- Cys: (embryonic stage 5, RNA in situ); (embryonic stage 6, RNA in situ); 1 more
- CG30043: (embryonic cycle 4, RNA in situ); (embryonic cycle 3, RNA in situ); 7 more
- ND-19: (embryonic stage 4, RNA in situ); (embryonic stage 16, RNA in situ); 20 more
- arr: (embryonic cycle 6, RNA in situ); (embryonic stage 4, RNA in situ); 16 more
- CG12096 (uncharacterized protein): (embryonic cycle 7, RNA in situ); (embryonic stage 3, RNA in situ); 7 more
- Reg-7: (embryonic stage 17, northern) PMID:8749395
- Adk3: (embryonic cycle 6, RNA in situ); (embryonic cycle 7, RNA in situ); 7 more
- FMRFa: (adult stage, northern) PMID:3272155
- MESR6: (embryonic stage 5, RNA in situ); (embryonic stage 4, RNA in situ); 10 more
- mir-6-2: (embryonic stage 5, in situ reporter) PMID:16249329; (embryonic stage 5, RNA in situ) PMID:16330759; 7 more
- orion: (embryonic cycle 6, RNA in situ); (embryonic cycle 8, RNA in situ); 12 more
- Neb-cGP: (embryonic stage 11, RNA in situ); (embryonic stage 14, RNA in situ); 20 more
- CG32486: (embryonic stage 5, RNA in situ); (embryonic stage 7, RNA in situ); 3 more
- Indy: (embryonic stage 1, RNA in situ); (embryonic cycle 4, RNA in situ); 14 more
- ebd1: (embryonic cycle 6, RNA in situ); (embryonic cycle 7, RNA in situ); 7 more
- f-cup: (embryonic stage 5, RNA in situ); (embryonic stage 7, RNA in situ); 12 more
- schlank: (embryonic stage 3, RNA in situ); (embryonic cycle 6, RNA in situ); 22 more
- CG15107: (embryonic stage 11, RNA in situ); (embryonic stage 10, RNA in situ); 14 more
- CG3036: (embryonic stage 4, RNA in situ) PMID:18255354; (embryonic stage 4, RNA in situ); 12 more
- CG15561: (embryonic stage 5, RNA in situ); (embryonic stage 1, RNA in situ); 10 more
- Cul2: (embryonic stage 3, RNA in situ); (embryonic stage 13, RNA in situ); 20 more
- pum: (embryonic stage 15, RNA in situ) PMID:21896737; (embryonic stage 16, RNA in situ) PMID:21896737; 27 more
- CG44838: (embryonic stage 10, RNA in situ); (embryonic stage 15, RNA in situ); 20 more
- Orc1: (embryonic stage 3, western) PMID:10228158; (embryonic cycle 7, western) PMID:10228158; 36 more
- CG4230: (embryonic stage 8, RNA in situ); (embryonic cycle 5, RNA in situ); 12 more
- CG11980: (embryonic stage 1, RNA in situ); (embryonic cycle 3, RNA in situ); 14 more
- CG33158: (embryonic cycle 6, RNA in situ); (embryonic cycle 7, RNA in situ); 10 more
- CCT5: (embryonic stage 4, RNA in situ); (embryonic stage 16, RNA in situ); 20 more
- GCS2alpha: (embryonic stage 16, RNA in situ); (embryonic stage 3, RNA in situ); 20 more
- Ripalpha: (embryonic stage 1, RNA in situ); (embryonic stage 2, RNA in situ); 10 more
- CG3587: (embryonic cycle 7, RNA in situ); (embryonic cycle 6, RNA in situ); 7 more
- Pi3K92E (Phosphatidylinositol 3-kinase 92E): (embryonic stage 11, RNA in situ) PMID:24928809; (embryonic stage 12, RNA in situ) PMID:24928809; 2 more
- Ude: (pupal stage, western) PMID:17306761
- CG4872: (embryonic stage 1, RNA in situ); (embryonic stage 3, RNA in situ); 7 more
- E2f1: (embryonic stage 17, RNA in situ) PMID:7601349; (embryonic cycle 5, RNA in situ); 34 more
- Gfrl: (adult stage, northern) PMID:23284846; (adult stage, RT-PCR) PMID:23284846; 5 more
- RpS3: (embryonic stage 10, RNA in situ); (embryonic stage 3, RNA in situ); 20 more
- Bub1 (Bub1 kinase): (embryonic stage 14, RNA in situ); (embryonic cycle 5, RNA in situ); 21 more
- Tim23: (embryonic stage 14, RNA in situ); (embryonic stage 13, RNA in situ); 20 more
- Ubc7: (embryonic stage 14, RNA in situ); (embryonic cycle 7, RNA in situ); 20 more
- Bruce: (embryonic stage 9, RNA in situ); (embryonic stage 8, RNA in situ); 20 more
- HDAC3: (embryonic stage 15, RNA in situ); (embryonic cycle 5, RNA in situ); 20 more
- epsilonCOP: (embryonic stage 12, RNA in situ); (embryonic cycle 5, RNA in situ); 16 more
- spri: (embryonic stage 14, northern) PMID:11231087; (embryonic stage 4, northern) PMID:11231087; 29 more
- CG10802: (embryonic stage 13, RNA in situ); (embryonic cycle 3, RNA in situ); 20 more
- Smyd4-1: (embryonic stage 1, RNA in situ); (embryonic cycle 7, RNA in situ); 7 more
- CG7872: (embryonic cycle 6, RNA in situ); (embryonic stage 2, RNA in situ); 18 more
- Xpc: (embryonic cycle 7, RNA in situ); (embryonic stage 6, RNA in situ); 12 more
- CG6928: (embryonic cycle 6, RNA in situ); (embryonic cycle 5, RNA in situ); 7 more
- mamo: (embryonic cycle 3, RNA in situ); (embryonic cycle 5, RNA in situ); 7 more
- sol (small optic lobes): (embryonic cycle 3, RNA in situ); (embryonic cycle 4, RNA in situ); 10 more
- CG11699: (embryonic stage 11, RNA in situ); (embryonic stage 6, RNA in situ); 20 more
- AGO3 (Argonaute 3): (embryonic cycle 6, immunohistochemistry) PMID:21447556; (embryonic stage 3, immunohistochemistry) PMID:21447556; 9 more
- rswl: (embryonic cycle 8, RNA in situ); (embryonic stage 3, RNA in situ); 7 more
- Nup62: (embryonic stage 8, RNA in situ); (embryonic stage 10, RNA in situ); 18 more
- CG5504: (embryonic stage 14, RNA in situ); (embryonic stage 10, RNA in situ); 20 more
- PGS1: (embryonic stage 12, RNA in situ); (embryonic stage 16, RNA in situ); 20 more
- CG3156: (embryonic stage 6, RNA in situ); (embryonic stage 5, RNA in situ); 1 more
- jagn: (embryonic cycle 7, RNA in situ); (embryonic cycle 3, RNA in situ); 20 more
- Moca-cyp: (embryonic stage 8, immunohistochemistry) PMID:12154086; (embryonic stage 13, immunohistochemistry) PMID:12154086; 33 more
- CG34140: (embryonic cycle 4, RNA in situ); (embryonic cycle 7, RNA in situ); 20 more
- E(spl)m2-BFM: (embryonic stage 6, RNA in situ); (embryonic stage 8, RNA in situ); 5 more
- Ge-1: (embryonic stage 1, RNA in situ); (embryonic cycle 6, RNA in situ); 16 more
- ich: (embryonic stage 7, RNA in situ); (embryonic stage 5, RNA in situ); 3 more
- seq: (embryonic cycle 7, RNA in situ); (embryonic cycle 8, RNA in situ); 7 more
- nonA: (embryonic cycle 4, immunohistochemistry) PMID:1740687; (embryonic cycle 9, immunohistochemistry) PMID:1740687; 17 more
- Uch: (embryonic stage 1, RNA in situ); (embryonic cycle 8, RNA in situ); 7 more
- lncRNA:CR42746: (embryonic stage 6, RNA in situ); (embryonic stage 4, RNA in situ); 10 more
- RpL32: (embryonic cycle 5, RNA in situ); (embryonic cycle 4, RNA in situ); 20 more
- Archease (archease): (larval stage, RT-PCR) PMID:25961792
- NiPp1: (embryonic stage 8, RNA in situ); (embryonic stage 1, RNA in situ); 20 more
- bai: (embryonic cycle 5, RNA in situ); (embryonic stage 2, RNA in situ); 18 more
- CG10669: (embryonic stage 13, RNA in situ); (embryonic cycle 4, RNA in situ); 20 more
- Glg1: (embryonic cycle 7, RNA in situ); (embryonic stage 4, RNA in situ); 10 more
- lwr: (late third instar larval stage, northern) PMID:10629064; (embryonic stage 8, RNA in situ) PMID:18755298; 23 more
- wkd: (embryonic cycle 4, RNA in situ); (embryonic cycle 8, RNA in situ); 7 more
- siz: (embryonic stage 1, RNA in situ); (embryonic cycle 4, RNA in situ); 10 more
- MED21: (embryonic stage 10, RNA in situ); (embryonic stage 7, RNA in situ); 21 more
- CG15042: (embryonic stage 3, RNA in situ); (embryonic cycle 8, RNA in situ); 10 more
- CG1792 (uncharacterized protein): (embryonic stage 6, RNA in situ); (embryonic stage 3, RNA in situ); 10 more
- Prx2: (prepupal stage, western) PMID:11677042; (second instar larval stage, RT-PCR) PMID:19720829; 83 more
- tim: (adult stage, RT-PCR) PMID:22217096
- CG16815: (embryonic stage 6, RNA in situ); (embryonic stage 13, RNA in situ); 14 more
- Gfat1: (first instar larval stage, northern) PMID:11716769; (third instar larval stage, northern) PMID:11716769
- mir-let7: (adult stage, RT-PCR) PMID:27508495; (adult stage, northern) PMID:27508495
- mir-286 (mir-286 stem loop): (embryonic stage 5, RNA in situ) PMID:16330759; (embryonic stage 5, in situ reporter) PMID:16249329; 4 more
- CG10863: (embryonic stage 3, RNA in situ); (embryonic cycle 4, RNA in situ); 7 more
- Spc25: (embryonic stage 2, RNA in situ); (embryonic cycle 6, RNA in situ); 10 more
- NC2beta: (embryonic cycle 6, RNA in situ); (embryonic cycle 4, RNA in situ); 16 more
- rdx (roadkill): (embryonic stage 2, RNA in situ); (embryonic stage 10, RNA in situ); 11 more
- Hrb27C: (embryonic cycle 7, RNA in situ); (embryonic stage 12, RNA in situ); 47 more
- tra: (pharate adult stage P9, northern) PMID:3100051; (adult stage, northern) PMID:3100051; 29 more
- Tango4: (embryonic stage 7, RNA in situ); (embryonic stage 15, RNA in situ); 11 more
- Sas10: (embryonic stage 7, RNA in situ); (embryonic cycle 4, RNA in situ) PMID:17582706; 25 more
- Pnn (Pinin): (embryonic stage 12, RNA in situ); (embryonic stage 5, RNA in situ); 16 more
- DCTN2-p50: (embryonic stage 4, RNA in situ); (embryonic cycle 5, RNA in situ); 20 more
- CG1307: (embryonic cycle 5, RNA in situ); (embryonic stage 4, RNA in situ); 12 more
- wrm2: (embryonic stage 9, RNA in situ); (embryonic stage 4, RNA in situ); 14 more
- bsk: (embryonic stage 10, RNA in situ); (embryonic stage 9, RNA in situ); 19 more
- Tgs1: (embryonic stage 11, RNA in situ); (embryonic stage 4, RNA in situ); 20 more
- Art9: (embryonic stage 2, northern) PMID:14705965; (embryonic stage 8, northern) PMID:14705965; 17 more
- CG42676 (uncharacterized protein): (embryonic stage 1, RNA in situ); (embryonic stage 15, RNA in situ); 17 more
- feo: (embryonic stage 3, RNA in situ); (embryonic stage 12, RNA in situ); 16 more
- dap: (embryonic cycle 5, RNA in situ); (embryonic cycle 3, RNA in situ); 10 more
- ena: (embryonic stage 11, immunohistochemistry) PMID:17507404; (embryonic stage 8, immunohistochemistry) PMID:17507404; 25 more
- mAcon2 (Mitochondrial aconitase 2): (embryonic cycle 4, RNA in situ); (embryonic stage 5, RNA in situ); 10 more
- Nsun2: (embryonic stage 5, RNA in situ) PMID:22541559; (embryonic stage 4, RNA in situ) PMID:22541559; 1 more
- CG4860 (uncharacterized protein): (embryonic cycle 3, RNA in situ); (embryonic stage 1, RNA in situ); 7 more
- SCOT: (embryonic stage 10, RNA in situ); (embryonic cycle 5, RNA in situ); 14 more
- Pgant6: (embryonic cycle 8, RNA in situ); (embryonic stage 1, RNA in situ); 7 more
- PNUTS: (embryonic cycle 3, RNA in situ); (embryonic stage 2, RNA in situ); 25 more
- Abi: (embryonic cycle 5, RNA in situ); (embryonic stage 5, RNA in situ); 20 more
- Vta1: (embryonic cycle 8, RNA in situ); (embryonic stage 2, RNA in situ); 20 more
- Pgi: (embryonic stage 10, RNA in situ); (embryonic stage 12, RNA in situ); 16 more
- Rab8: (embryonic stage 11, RNA in situ); (embryonic cycle 4, RNA in situ); 20 more
- pck: (embryonic cycle 4, RNA in situ); (embryonic cycle 7, RNA in situ); 10 more
- scrib: (late extended germ band stage, western) PMID:11578873; (embryonic cycle 9, western) PMID:11578873; 34 more
- nopo: (embryonic stage 3, RNA in situ); (embryonic cycle 7, RNA in situ); 7 more
- Cdk7: (embryonic stage 5, western) PMID:10747025; (embryonic cycle 9, RNA in situ) PMID:10747025; 43 more
- CG5245: (embryonic stage 1, RNA in situ); (embryonic stage 5, RNA in situ); 10 more
- CG17197: (adult stage, RT-PCR) PMID:18719403
- CG9331: (embryonic cycle 6, RNA in situ); (embryonic stage 1, RNA in situ); 7 more
- nAChRalpha4: (embryonic stage 4, RNA in situ); (adult stage, western) PMID:24497543; 12 more
- hd: (embryonic cycle 5, RNA in situ); (embryonic cycle 4, RNA in situ); 12 more
- mAChR-B: (embryonic stage, RT-PCR) PMID:23604020; (adult stage, RT-PCR) PMID:23604020
- Lhr: (embryonic stage 1, RNA in situ); (embryonic cycle 5, RNA in situ); 20 more
- Dfd: (embryonic stage 5, RNA in situ); (embryonic stage 5, RNA in situ) PMID:2450726; 2 more
- RpL40: (embryonic cycle 4, RNA in situ); (embryonic stage 10, RNA in situ); 20 more
- CG10098: (embryonic stage 3, RNA in situ); (embryonic stage 4, RNA in situ); 10 more
- TM9SF4: (embryonic stage 1, RNA in situ); (embryonic cycle 5, RNA in situ); 7 more
- Mtmr6: (embryonic cycle 6, RNA in situ); (embryonic cycle 8, RNA in situ); 7 more
- CaBP1: (embryonic stage 12, RNA in situ); (embryonic stage 4, RNA in situ) PMID:9770267; 27 more
- CG14803: (embryonic stage 1, RNA in situ); (embryonic cycle 4, RNA in situ); 10 more
- Pka-R2: (embryonic cycle 8, RNA in situ); (embryonic cycle 6, RNA in situ); 10 more
- cyp33: (embryonic stage 13, RNA in situ); (embryonic cycle 4, RNA in situ); 20 more
- spd-2: (embryonic cycle 5, RNA in situ); (embryonic stage 9, RNA in situ); 16 more
- tef: (embryonic stage 5, RNA in situ); (embryonic cycle 6, RNA in situ); 10 more
- mge: (embryonic cycle 3, RNA in situ); (embryonic stage 1, RNA in situ); 7 more
- CG12206: (embryonic stage 12, RNA in situ); (embryonic stage 10, RNA in situ); 16 more
- mir-307a: (embryonic stage 9, RNA in situ) PMID:16330759; (embryonic stage 10, RNA in situ) PMID:16330759; 3 more
- CG33096 (uncharacterized protein): (embryonic stage 7, RNA in situ); (embryonic stage 15, RNA in situ); 20 more
- gl: (embryonic stage, immunohistochemistry) PMID:8187644
- p38b: (embryonic stage 11, RNA in situ); (embryonic stage 2, RNA in situ); 14 more
- ClpP: (embryonic cycle 6, RNA in situ); (embryonic cycle 3, RNA in situ); 14 more
- Cap-D2: (embryonic stage 9, RNA in situ); (embryonic stage 2, RNA in situ); 14 more
- rho-7: (embryonic stage 9, RNA in situ); (embryonic cycle 6, RNA in situ); 16 more
- CG7766: (embryonic cycle 5, RNA in situ); (embryonic stage 8, RNA in situ); 20 more
- flr: (embryonic stage 2, RNA in situ); (embryonic cycle 6, RNA in situ); 10 more
- Larp7: (embryonic stage 13, RNA in situ); (embryonic cycle 4, RNA in situ); 18 more
- CG10254: (embryonic cycle 5, RNA in situ); (embryonic cycle 6, RNA in situ); 10 more
- Mur89F: (first instar larval stage, RT-PCR) PMID:18725942; (third instar larval stage, RT-PCR) PMID:18725942; 3 more
- ND-B22: (embryonic stage 12, RNA in situ); (embryonic stage 16, RNA in situ); 20 more
- l(2)k05819: (embryonic cycle 3, RNA in situ); (embryonic stage 3, RNA in situ); 7 more
- obe: (embryonic cycle 7, RNA in situ); (embryonic stage 2, RNA in situ); 7 more
- Set2: (embryonic stage 13, RNA in situ); (embryonic stage 7, RNA in situ); 20 more
- Mulk: (embryonic cycle 6, RNA in situ); (embryonic cycle 4, RNA in situ); 9 more
- CG2186: (embryonic stage 10, RNA in situ); (embryonic stage 7, RNA in situ); 20 more
- CG4949: (embryonic stage 4, RNA in situ); (embryonic cycle 3, RNA in situ); 16 more
- CG6983: (embryonic cycle 3, RNA in situ); (embryonic stage 4, RNA in situ); 10 more
- CG18135: (embryonic stage 5, RNA in situ); (embryonic stage 2, RNA in situ); 10 more
- Prx6c: (embryonic stage 8, RNA in situ); (day 1 of adulthood, northern) PMID:11677042; 16 more
- CG12384: (embryonic cycle 5, RNA in situ); (embryonic cycle 7, RNA in situ); 7 more
- CG2906: (embryonic cycle 8, RNA in situ); (embryonic stage 11, RNA in situ); 14 more
- Aef1: (embryonic stage 9, RNA in situ); (embryonic stage 3, RNA in situ); 20 more
- GV1: (prepupal stage P2, RT-PCR) PMID:12859943; (pupal stage P5, RT-PCR) PMID:12859943; 51 more
- pont: (embryonic stage 11, RNA in situ); (embryonic cycle 6, RNA in situ); 30 more
- CG9536 (uncharacterized protein): (embryonic cycle 4, RNA in situ); (embryonic cycle 5, RNA in situ); 10 more
- CSN1b: (embryonic stage 16, RNA in situ); (embryonic stage 7, RNA in situ); 20 more
- CG10984: (embryonic stage 16, RNA in situ); (embryonic stage 10, RNA in situ); 20 more
- SMC3: (embryonic stage 3, RNA in situ); (embryonic cycle 4, RNA in situ); 20 more
- Sec13: (embryonic stage 6, RNA in situ); (embryonic stage 8, RNA in situ); 16 more
- BHD: (embryonic stage 9, RNA in situ); (embryonic stage 4, RNA in situ); 14 more
- Zasp52: (embryonic stage 15, RNA in situ); (embryonic stage 11, RNA in situ); 20 more
- Sk2: (embryonic stage 4, RNA in situ) PMID:15304339
- indra: (embryonic stage 6, RNA in situ); (embryonic cycle 4, RNA in situ); 14 more
- Ankle2: (embryonic stage 1, RNA in situ); (embryonic stage 6, RNA in situ); 20 more
- Galphai (G protein alpha subunit i): (embryonic stage 2, RNA in situ); (early extended germ band stage, northern) PMID:1782864; 82 more
- CG11737 (uncharacterized protein): (embryonic cycle 8, RNA in situ); (embryonic stage 6, RNA in situ); 10 more
- CG8891: (embryonic stage 1, RNA in situ); (embryonic stage 2, RNA in situ); 14 more
- nAChRalpha2: (embryonic cycle 8, RNA in situ); (embryonic cycle 4, RNA in situ); 7 more
- CoRest: (embryonic cycle 4, RNA in situ); (embryonic stage 8, RNA in situ); 20 more
- l(2)10481: (embryonic stage, in situ reporter)
- SP1029: (embryonic stage 3, RNA in situ); (embryonic stage 7, RNA in situ); 14 more
- ZnT63C: (embryonic stage 11, RNA in situ); (embryonic stage 13, RNA in situ); 20 more
- Polr2H: (embryonic stage 9, RNA in situ); (embryonic cycle 8, RNA in situ); 11 more
- CG7945 (uncharacterized protein): (embryonic cycle 6, RNA in situ); (embryonic cycle 3, RNA in situ); 12 more
- SuUR: (embryonic stage 9, RNA in situ); (embryonic stage 8, RNA in situ); 16 more
- Jra: (third instar larval stage, RT-PCR) PMID:20023169; (pupal stage P5(i), RT-PCR) PMID:20023169; 38 more
- LeuRS-m: (embryonic cycle 6, RNA in situ); (embryonic cycle 3, RNA in situ); 8 more
- mRpS17: (embryonic stage 14, RNA in situ); (embryonic cycle 8, RNA in situ); 20 more
- CG17598: (embryonic cycle 7, RNA in situ); (embryonic stage 2, RNA in situ); 7 more
- pkm: (embryonic stage 4, RNA in situ); (embryonic stage 6, RNA in situ); 1 more
- CG4707: (embryonic stage 12, RNA in situ); (embryonic stage 16, RNA in situ); 20 more
- mahe: (embryonic stage 3, immunohistochemistry) PMID:26400611; (embryonic stage 3, RNA in situ) PMID:26400611
- Tom40: (embryonic cycle 8, northern) PMID:15304338; (adult stage, northern) PMID:15304338; 44 more
- Cap-G (Chromosome associated protein G): (embryonic stage 7, RT-PCR) PMID:15592865; (gastrula stage, RT-PCR) PMID:15592865; 50 more
- Eip93F: (embryonic cycle 6, RNA in situ); (embryonic stage 6, RNA in situ); 21 more
- CG4882 (uncharacterized protein): (embryonic stage 3, RNA in situ); (embryonic cycle 5, RNA in situ); 7 more
- Atg101: (embryonic stage 8, RNA in situ); (embryonic stage 4, RNA in situ); 3 more
- AP-2mu: (embryonic stage 12, RNA in situ); (embryonic stage 14, RNA in situ); 18 more
- pigeon: (embryonic stage 2, RNA in situ); (embryonic stage 6, RNA in situ); 10 more
- AP-2sigma: (embryonic cycle 5, RNA in situ); (embryonic stage 13, RNA in situ); 20 more
- Mo25: (embryonic stage 16, RNA in situ); (embryonic stage 15, RNA in situ); 20 more
- CG30460: (embryonic cycle 5, RNA in situ); (embryonic cycle 8, RNA in situ); 10 more
- Ufd1: (embryonic stage 15, RNA in situ); (embryonic stage 14, RNA in situ); 20 more
- CG12592: (embryonic cycle 7, RNA in situ); (embryonic stage 11, RNA in situ); 20 more
- Spps: (embryonic stage 1, RNA in situ); (embryonic stage 3, RNA in situ); 24 more
- Pgant3: (embryonic stage 4, RNA in situ) PMID:16251381; (embryonic stage 1, RNA in situ) PMID:16251381; 24 more
- Gpo1: (embryonic stage 7, RNA in situ); (embryonic stage 8, RNA in situ); 3 more
- CG3437: (embryonic cycle 3, RNA in situ); (embryonic cycle 4, RNA in situ); 10 more
- CG30373: (embryonic cycle 6, RNA in situ); (embryonic stage 1, RNA in situ); 7 more
- Rac1: (embryonic stage 16, RNA in situ); (embryonic stage 6, RNA in situ); 22 more
- fok (fledgling of Klp38B): (embryonic cycle 5, RNA in situ); (embryonic stage 1, RNA in situ); 7 more
- CG6766: (embryonic stage 5, RNA in situ); (embryonic stage 10, RNA in situ); 20 more
- pyd: (embryonic stage 8, RNA in situ); (embryonic stage 6, RNA in situ); 14 more
- mRpS18B: (embryonic cycle 5, RNA in situ); (embryonic cycle 3, RNA in situ); 7 more
- fend: (embryonic cycle 4, RNA in situ) PMID:11984842; (embryonic cycle 5, RNA in situ) PMID:11984842; 9 more
- Shmt: (embryonic stage 4, immunohistochemistry) PMID:28515048; (embryonic cycle 6, RNA in situ); 12 more
- TrpRS: (embryonic stage, immunohistochemistry) PMID:10233165
- Listericin: (embryonic stage 6, RNA in situ); (embryonic stage 11, RNA in situ); 16 more
- ApepP: (embryonic stage 4, RNA in situ); (embryonic stage 2, RNA in situ); 14 more
- gsb-n: (embryonic stage 14, RNA in situ) PMID:16453795; (embryonic stage 14, northern) PMID:3123319; 20 more
- CG3520 (uncharacterized protein): (embryonic cycle 4, RNA in situ); (embryonic stage 10, RNA in situ); 14 more
- Ca-alpha1D: (adult stage, northern) PMID:7869089
- Atg9: (embryonic cycle 5, RNA in situ); (embryonic cycle 6, RNA in situ); 16 more
- cype: (second instar larval stage, northern) PMID:11514451; (prepupal stage P2, northern) PMID:11514451; 51 more
- Mayo: (embryonic stage 9, RNA in situ); (embryonic cycle 4, RNA in situ); 20 more
- Vti1a: (embryonic stage 5, RNA in situ); (embryonic cycle 5, RNA in situ); 10 more
- Gbeta13F: (embryonic stage 14, RNA in situ) PMID:21896737; (embryonic stage 10, RNA in situ); 28 more
- rn: (embryonic cycle 3, RNA in situ); (embryonic stage 6, RNA in situ); 11 more
- kek5 (kekkon 5): (embryonic stage 4, RNA in situ); (embryonic stage 5, RNA in situ); 1 more
- Arl6IP1: (embryonic stage 10, RNA in situ); (embryonic cycle 5, RNA in situ); 14 more
- CG8326: (embryonic cycle 5, RNA in situ); (embryonic stage 1, RNA in situ); 16 more
- Rab1: (embryonic cycle 4, RNA in situ); (embryonic stage 2, RNA in situ); 20 more
- CG32708: (embryonic stage 10, RNA in situ); (embryonic stage 1, RNA in situ); 20 more
- ldbr: (embryonic stage 11, RNA in situ); (embryonic stage 3, RNA in situ); 16 more
- CG5854 (uncharacterized protein): (embryonic stage 1, RNA in situ); (embryonic stage 8, RNA in situ); 12 more
- Sry-delta: (embryonic stage 1, RNA in situ) PMID:2511050; (embryonic cycle 5, RNA in situ) PMID:2511050; 9 more
- p53: (embryonic stage 15, RNA in situ); (embryonic stage 14, RNA in situ); 54 more
- zda (zonda): (embryonic cycle 5, RNA in situ); (embryonic stage 10, RNA in situ); 20 more
- nom (numerous disordered muscles): (embryonic stage 6, RNA in situ); (embryonic cycle 3, RNA in situ); 12 more
- RpLP1: (embryonic stage 11, RNA in situ); (embryonic cycle 6, RNA in situ); 20 more
- CG17490 (uncharacterized protein): (embryonic cycle 7, RNA in situ); (embryonic cycle 6, RNA in situ); 7 more
- CG11596 (uncharacterized protein): (embryonic stage 16, RNA in situ); (embryonic stage 6, RNA in situ); 20 more
- CG16721: (embryonic stage 16, RNA in situ); (embryonic cycle 5, RNA in situ); 20 more
- cg: (embryonic cycle 5, RNA in situ); (embryonic stage 7, RNA in situ); 20 more
- Ptp61F: (embryonic stage 5, RNA in situ); (embryonic stage 1, RNA in situ); 10 more
- step: (embryonic stage 13, RNA in situ) PMID:21896737; (embryonic stage 10, RNA in situ) PMID:21896737; 31 more
- Bin1: (embryonic cycle 3, northern) PMID:11455422; (embryonic stage 5, immunohistochemistry) PMID:11455422; 44 more
- CG10321 (uncharacterized protein): (embryonic cycle 6, RNA in situ); (embryonic cycle 4, RNA in situ); 16 more
- Mur11Da: (adult stage, RT-PCR) PMID:18725942
- CG14618: (embryonic stage 2, RNA in situ); (embryonic stage 9, RNA in situ); 16 more
- Uba5: (embryonic stage 5, RNA in situ); (embryonic stage 14, RNA in situ); 14 more
- odd: (embryonic stage 14, RNA in situ) PMID:8878683; (embryonic stage 5, RNA in situ); 29 more
